# MKNK2 (MAPK interacting serine/threonine kinase 2)

Organism: Homo sapiens
Source: KEA3, ARCHS4.coexp library
Content: genes co-expressed with the kinase across public RNA-seq samples

Co-expressed genes (300):
GLT1D1, CXCR1, ERF, ARHGEF1, UBTF, MEF2D, GNAI2, ARAP1, TNFRSF10C, HIC1, NBEAL2, INTS1, NELFB, SBF1, PHRF1, HLA-A, GNB2, R3HDM4, ARHGEF18, LCP1, MOGS, CARM1, CTDSP1, OGDH, SHKBP1,
PTK2B, KIAA2013, STAT6, RGS14, CHMP4B, ELF4, LRP10, EHD1, DENND4B, KLF16, PPP6R1, PRKCSH, FMNL1, ARHGAP45, FAM78A, SCAF1, XPO6, STK10, PIK3R6, MYO9B, IL4R, FOXO4, USP19, ZNF710, HNRNPUL1,
LDB1, TGFB1, NEURL4, ATP2A3, CXCR2, HDAC10, MFN2, XAB2, ADAM8, TEPSIN, DNM2, MAP3K3, CORO1A, SF3A1, MYO1G, TCIRG1, ARHGAP9, ATXN7L3, WAS, TFE3, ELL, RNF31, RPL23AP42, RAVER1, RAB43,
MED25, HCLS1, AKNA, WDR81, PRRC2A, ABTB1, MLLT6, FAM157A, RBM38, SH3BP5L, CMTR1, FRAT1, ARRB2, HLA-C, FNBP1, DYSF, CPSF7, FAM53B, PBX2, GAK, NCF1C, BAG6, MID1IP1, ALOX5, PACSIN2,
RPS6KA1, KLF2, MOB3A, TAP2, ICAM3, TLE5, CLUH, KLF13, SUN2, BAZ2A, ARHGAP30, OGFR, RNF44, GTPBP1, PPTC7, RARA, HNRNPUL2, ZBTB32, SYMPK, DCAF15, TMEM259, RIN3, RFTN1, MMP25, ARHGAP27,
CCDC88B, PXN, RXRA, RAB35, PARP10, TNFRSF13B, PPP1R16B, SBNO2, RAC2, ANKRD33B, SPI1, HNRNPL, MYO18A, MCL1, CSNK1G2, SREBF2, ZNF787, JADE2, PRKD2, MBD2, CD79A, GMIP, MAP2K2, REPIN1, SZRD1,
LY75, KMT2B, CCDC69, LAPTM5, LYN, LRCH4, KDM4B, USF2, ABHD17A, NADK, ZMIZ2, ZNF865, CD19, KDM5C, ANXA6, PGAP6, YBX3, PPP1R12C, ADGRE5, TRIM25, PPP1R18, TMC6, ARHGAP4, PRKCD, STK11,
NCF1B, SUPT6H, BTBD2, ZNF646, U2AF2, STK40, ANAPC2, UPF1, SH3BP1, TNFRSF14, SP1, SECTM1, HDAC7, TLN1, TRAF4, FCER2, SRRM2, MYO1F, LGALS9, TNFRSF8, PTPN6, SEPTIN9, EEF2, GCSAM, SMAP2,
SMCR8, GRK6, FLII, FGR, FGD3, ERGIC1, CSK, ABCA7, RPL28, PCNX3, TYK2, LSP1, MTA2, NOP9, PACS1, NUP210, MAP3K11, PSD4, LASP1, SF1, ESRRA, INPPL1, SEMA7A, ATG16L2, GRK2,
CD22, UBALD2, CARMIL2, CAPN15, CSF2RB, LENG8, TNIP1, NCF1, IMPDH1, ADAR, BLK, ACADVL, PROB1, MINK1, PRR12, PIK3CD, EML3, TFEB, PAX5, SIPA1, PKN1, CLASRP, UNC13D, DIAPH1, LIMD2,
PITPNM1, ENGASE, DAZAP1, FBRS, TXNIP, CD37, DLST, DOK3, ANXA11, NFAM1, NOP53, MAPKAPK2, AKT1, ASB2, ARHGEF2, BRD2, IKZF2, CEACAM3, DVL1, EFHD2, HLA-B, WDTC1, ANO9, RAPGEF1, VASP,
NFKB2, MARK2, ISY1-RAB43, AKAP17A, NFE2L1, ZNF316, GPSM3, CYTH1, ATXN2L, GPR15, PNPLA6, ZDHHC18, REXO1, PCBP1, CARD11, ZDHHC5, ZBTB7B, PRKACA, INO80E, KHNYN, CTDNEP1, EHBP1L1, PPP1R9B, STAT5B, SNRNP70
